Organism: Homo sapiens
Source: Probes & Drugs

Targets (4):
- ALDH1A1 (aldehyde dehydrogenase 1 family member A1): biochemical pActivity 4.42
- AMPC: biochemical pActivity 6.2
- GAA (alpha glucosidase): biochemical pActivity 4.95
- KDM4E (lysine demethylase 4E): biochemical pActivity 5.5

Compound: PD232113
